GO term: regulation of antimicrobial humoral response
Species: Sus scrofa
Database: Gene Ontology annotations
Description: Any process that modulates the frequency, rate, or extent of an antimicrobial humoral response.
Identifier: GO:0002759
Parent terms: is a regulation of response to biotic stimulus; is a regulation of humoral immune response; is a regulation of defense response; is a regulation of response to external stimulus
Regulates: regulates antimicrobial humoral response
Child terms with annotated genes: positive regulation of antimicrobial humoral response (2); regulation of antimicrobial peptide production (2); negative regulation of antimicrobial humoral response (1)
Aspect: biological process
Evidence codes: IEA electronic annotation

Genes annotated directly (1):
- GATA6 (GATA binding protein 6): involved in, IEA

Further genes annotated to more specific terms (3):
ACOD1 IL17F SPINK5
